# Kif5a

Organism: Mus musculus
Source: miEAA, miRTarBase mature

microRNAs (4):
- mmu-miR-758-3p
- mmu-miR-9-5p
- mmu-miR-17-5p
- mmu-miR-301b-3p
